# Hemoglobinuria

Organism: Homo sapiens
Source: Enrichr library DisGeNET
Set type: genes associated with a disease
Resource: https://www.disgenet.org

Genes (15):
- ALB (albumin)
- APOL1 (apolipoprotein L1)
- CD55 (CD55 molecule (Cromer blood group))
- CD59 (CD59 molecule (CD59 blood group))
- G6PD (glucose-6-phosphate dehydrogenase)
- GPI (glucose-6-phosphate isomerase)
- HMGA2 (high mobility group AT-hook 2)
- HP (haptoglobin)
- HPRT1 (hypoxanthine phosphoribosyltransferase 1)
- KLRC4-KLRK1 (KLRC4-KLRK1 readthrough)
- KLRK1 (killer cell lectin like receptor K1)
- KRT20 (keratin 20)
- MS4A1 (membrane spanning 4-domains A1)
- NT5C3A (5'-nucleotidase, cytosolic IIIA)
- PIGA (phosphatidylinositol glycan anchor biosynthesis class A)
